Organism: Homo sapiens
Source: ChEA3, GTEx co-expression library
Content: the 300 genes whose expression follows the factor's most closely across GTEx samples

Co-expressed genes (300):
BUD13, DHX16, R3HCC1L, POLG2, BRPF1, CDK12, TBP, BAZ2A, RTL8C, SNRNP200, SF3A1, ZNF384, EP300, ZSCAN25, CCDC174, SUPT20H, TPR, KDM5A, POC5, CNOT10, NDUFB8, ZKSCAN4, CREBBP, UIMC1, NIPBL,
POLR3C, SPG11, HIGD1A, CCDC97, NFRKB, ZNF707, ORC2, EHMT1, MOCS2, GON4L, SETD2, ZNF264, KDM2A, QRICH1, GLE1, INTS8, ACTR5, EDRF1, ZNF766, RAB6A, MTHFSD, SELENOW, DHX8, ATRIP, ATF7IP,
SNW1, ZNF687, TRIM39, PROSER3, BOD1L1, DCAF15, DCTN6, ARFGEF1, XAB2, PDZD11, SCAF4, NFATC2IP, ANKHD1, ARID2, TBCCD1, GCC1, RNF11, SETX, ATXN7L1, UBN1, TPP2, MSL2, SCAF8, TUBGCP3, CNOT3,
SCOC, NUP160, ZCCHC8, CCNT1, ZC3H18, SECISBP2, POLR2K, GOLGA1, SF1, ZNF646, SCYL3, DHX38, TSSK3, SIN3A, MDC1, PPM1D, RFWD3, CCNK, MICOS10, WAPL, PPP2CB, CNOT1, HNRNPUL1, FAM76B, C1orf122,
KMT2D, ZNF7, ACIN1, INSYN1, KIF27, PHF8, MCM3AP, PPWD1, BRWD3, RNF31, DDX19B, DCLK2, MBTD1, SOD1, MSH5, SCAF11, SP1, OGFOD2, PPP4R3A, TAF5, KANSL1, TEX10, WSB2, DYNLRB1, NUP98,
CNTRL, SETD1A, TOE1, COPS9, CDK13, C2orf68, KDM6A, ADAT1, NUP153, ASXL1, PCBP2, MAU2, GTF3C2, POLD3, SF3A2, RSBN1L, SZT2, FHIP1B, DAXX, NUP107, NENF, VIRMA, AQR, PALM2AKAP2, BAZ1A,
ESCO1, PRPF8, C18orf32, NGRN, ZNF20, SMC3, TSR2, ASTE1, KDM3B, TENT2, RNF214, PIAS1, CSTF1, ZNF200, TMEM126B, GPANK1, ZNF701, CEP135, NSD1, ZC3H10, XRN1, CHERP, NR2C2, ZNF574, DYNLT3,
RNF208, KRI1, ARID1A, LRCH4, NUP214, PAN3, ATP6V1E1, RBL2, NPAT, ANKLE2, ATP6V1D, PCDH9, RAP2A, FANCD2, TRIP12, TRMO, NORAD, TMEM14A, AHCTF1, LIG3, SGF29, NFATC3, BRD2, SNIP1, FUNDC1,
USP37, TOPBP1, TMUB2, KATNA1, UPF1, SRP9, GMEB2, GIGYF2, NAPG, GMEB1, DUS2, SENP1, ATP5MJ, THAP6, GCN1, ZNF202, TOP3A, TCF3, TMA7, PEA15, ZNF335, MGA, DDX27, ARID3B, NDUFS5,
EPB41L1, BEX4, TRAPPC8, SETDB2, CDIP1, SCAMP1, XRN2, OCIAD1, FAM193A, CWF19L1, PDCD11, METTL14, AMDHD2, ARHGEF9, FN3K, USP42, IK, EDC3, NRG3, EXOSC9, NDUFA5, MED26, PFDN1, GNAO1, FDX2,
MORN4, ZSCAN29, PCNX3, RNF40, CTDP1, MRFAP1, RPL32P3, MCM9, FIP1L1, POLD1, INTS4, UBAP2L, ABR, BAD, IGIP, ATP5MK, FIRRM, BIRC6, FBXO38, CASP2, RHEB, NDST2, GAPVD1, DDX23, PRMT2IP,
AKAP8, FAM219A, COXFA4, TAF4, TMCO6, ZNF830, MAPRE2, RPP38, ZBTB39, NOVA2, TRIM28, CDK2AP1, LRRC4B, ZNF525, SMCHD1, PRPF40A, COX6A1, CTNND2, DPYSL2, ZNF800, PMS2CL, B4GAT1, PALM, COX4I1, PPP2R2C

Transcription factor: SETDB1 (SET domain bifurcated histone lysine methyltransferase 1)
